Organism: Homo sapiens
Source: miEAA, miRTarBase mature

microRNAs (35):
hsa-miR-106b-5p, hsa-miR-125a-5p, hsa-miR-130b-3p, hsa-miR-17-5p, hsa-miR-200b-3p, hsa-miR-200c-3p, hsa-miR-20a-5p, hsa-miR-20b-5p, hsa-miR-3665, hsa-miR-374c-5p, hsa-miR-421, hsa-miR-429, hsa-miR-4311, hsa-miR-4428, hsa-miR-4475, hsa-miR-4724-5p, hsa-miR-4766-5p, hsa-miR-5192, hsa-miR-519a-3p, hsa-miR-519b-3p, hsa-miR-519c-3p, hsa-miR-519d-3p, hsa-miR-6165, hsa-miR-655-3p, hsa-miR-657,
hsa-miR-6716-5p, hsa-miR-6739-5p, hsa-miR-6892-5p, hsa-miR-708-5p, hsa-miR-8084, hsa-miR-873-5p, hsa-miR-889-3p, hsa-miR-93-3p, hsa-miR-93-5p, hsa-miR-96-5p

microRNA set: CASP2
